Organism: Homo sapiens
Source: Harmonizome dataset GO Biological Process Annotations 2025
Set type: biological process
Association: gene-biological process associations from curated gene annotations
Measurement: association by literature curation

Genes (145):
- PTEN (phosphatase and tensin homolog)
- SNCA (synuclein alpha)
- CACNB2 (calcium voltage-gated channel auxiliary subunit beta 2)
- PCDHB9 (protocadherin beta 9)
- CBLN2 (cerebellin 2 precursor)
- PCDHB6 (protocadherin beta 6)
- NRCAM (neuronal cell adhesion molecule)
- APPL1 (adaptor protein, phosphotyrosine interacting with PH domain and leucine zipper 1)
- PLXNA2 (plexin A2)
- PLXNB2 (plexin B2)
- CDH2 (cadherin 2)
- LRRC4B (leucine rich repeat containing 4B)
- PCDHB3 (protocadherin beta 3)
- PCDHB10 (protocadherin beta 10)
- DRD2 (dopamine receptor D2)
- MUSK (muscle associated receptor tyrosine kinase)
- PLXNC1 (plexin C1)
- FZD5 (frizzled class receptor 5)
- ARHGEF7 (Rho guanine nucleotide exchange factor 7)
- TNNC1 (troponin C1, slow skeletal and cardiac type)
- CBLN1 (cerebellin 1 precursor)
- DBNL (drebrin like)
- PCDHB16 (protocadherin beta 16)
- FARP1 (FERM, ARH/RhoGEF and pleckstrin domain protein 1)
- PPFIA2 (PPFI scaffold protein A2)
- SDK1 (sidekick cell adhesion molecule 1)
- IL1RAPL1 (interleukin 1 receptor accessory protein like 1)
- PLXNB1 (plexin B1)
- FLRT3 (fibronectin leucine rich transmembrane protein 3)
- PLXNA4 (plexin A4)
- LRFN5 (leucine rich repeat and fibronectin type III domain containing 5)
- SLC6A1 (solute carrier family 6 member 1)
- NTNG2 (netrin G2)
- VSIG10 (V-set and immunoglobulin domain containing 10)
- PLXNB3 (plexin B3)
- DNER (delta/notch like EGF repeat containing)
- SHANK2 (SH3 and multiple ankyrin repeat domains 2)
- CDK5 (cyclin dependent kinase 5)
- SNCB (synuclein beta)
- CHCHD10 (coiled-coil-helix-coiled-coil-helix domain containing 10)
- FZR1 (fizzy and cell division cycle 20 related 1)
- GRM5 (glutamate metabotropic receptor 5)
- CDH10 (cadherin 10)
- DVL1 (dishevelled segment polarity protein 1)
- GPHN (gephyrin)
- SLITRK3 (SLIT and NTRK like family member 3)
- PPFIBP2 (PPFIB scaffold protein 2)
- C5AR1 (complement C5a receptor 1)
- NRXN1 (neurexin 1)
- BDNF (brain derived neurotrophic factor)
- RYK (receptor like tyrosine kinase)
- PCDHB4 (protocadherin beta 4)
- DOK7 (docking protein 7)
- APP (amyloid beta precursor protein)
- CHRFAM7A (CHRNA7 (exons 5-10) and FAM7A (exons A-E) fusion)
- DKK1 (dickkopf Wnt signaling pathway inhibitor 1)
- CDH9 (cadherin 9)
- PSEN1 (presenilin 1)
- HMCN2 (hemicentin 2)
- SLITRK5 (SLIT and NTRK like family member 5)
- RAB29 (RAB29, member RAS oncogene family)
- PLXNA1 (plexin A1)
- GPM6A (glycoprotein M6A)
- CNTN2 (contactin 2)
- NEDD4L (NEDD4 like E3 ubiquitin protein ligase)
- DNAJA3 (DnaJ heat shock protein family (Hsp40) member A3)
- PCDHB5 (protocadherin beta 5)
- PDZD2 (PDZ domain containing 2)
- NLGN4X (neuroligin 4 X-linked)
- SLITRK6 (SLIT and NTRK like family member 6)
- C1QC (complement C1q C chain)
- PTK7 (protein tyrosine kinase 7 (inactive))
- L1CAM (L1 cell adhesion molecule)
- LRRC4 (leucine rich repeat containing 4)
- PPFIBP1 (PPFIB scaffold protein 1)
- PLXNA3 (plexin A3)
- PTPRS (protein tyrosine phosphatase receptor type S)
- PPFIA3 (PPFI scaffold protein A3)
- PTPRF (protein tyrosine phosphatase receptor type F)
- SHANK3 (SH3 and multiple ankyrin repeat domains 3)
- DSCAM (DS cell adhesion molecule)
- ADGRL3 (adhesion G protein-coupled receptor L3)
- KY (kyphoscoliosis peptidase)
- LRRK2 (leucine rich repeat kinase 2)
- LRRC4C (leucine rich repeat containing 4C)
- CBLN3 (cerebellin 3 precursor)
- CTNND2 (catenin delta 2)
- CDH6 (cadherin 6)
- NEDD4 (NEDD4 E3 ubiquitin protein ligase)
- C1QB (complement C1q B chain)
- SYN2 (synapsin II)
- C1QA (complement C1q A chain)
- F2R (coagulation factor II thrombin receptor)
- ZDHHC2 (zDHHC palmitoyltransferase 2)
- ERC2 (ELKS/RAB6-interacting/CAST family member 2)
- SEMA3E (semaphorin 3E)
- PCDHB13 (protocadherin beta 13)
- DRD1 (dopamine receptor D1)
- SLC8A3 (solute carrier family 8 member A3)
- PPFIA4 (PPFI scaffold protein A4)
- DCTN1 (dynactin subunit 1)
- MAPT (microtubule associated protein tau)
- CNTN6 (contactin 6)
- SLITRK2 (SLIT and NTRK like family member 2)
- SPOCK2 (SPARC (osteonectin), cwcv and kazal like domains proteoglycan 2)
- ANK3 (ankyrin 3)
- PLXND1 (plexin D1)
- PCDHB2 (protocadherin beta 2)
- MYOT (myotilin)
- SLITRK1 (SLIT and NTRK like family member 1)
- CHRNA1 (cholinergic receptor nicotinic alpha 1 subunit)
- AGRN (agrin)
- GPC4 (glypican 4)
- ADGRF1 (adhesion G protein-coupled receptor F1)
- SDK2 (sidekick cell adhesion molecule 2)
- SNCG (synuclein gamma)
- CX3CR1 (C-X3-C motif chemokine receptor 1)
- PPFIA1 (PPFI scaffold protein A1)
- ZC4H2 (zinc finger C4H2-type containing)
- PCDHB14 (protocadherin beta 14)
- SYN1 (synapsin I)
- SDF4 (stromal cell derived factor 4)
- PCDHB11 (protocadherin beta 11)
- PDZRN3 (PDZ domain containing ring finger 3)
- REST (RE1 silencing transcription factor)
- NLGN1 (neuroligin 1)
- NLGN3 (neuroligin 3)
- APBB2 (amyloid beta precursor protein binding family B member 2)
- PTPRD (protein tyrosine phosphatase receptor type D)
- RAB39B (RAB39B, member RAS oncogene family)
- DNM3 (dynamin 3)
- NLGN2 (neuroligin 2)
- ARHGAP39 (Rho GTPase activating protein 39)
- ELFN1 (extracellular leucine rich repeat and fibronectin type III domain containing 1)
- WNT7B (Wnt family member 7B)
- LRFN4 (leucine rich repeat and fibronectin type III domain containing 4)
- KIRREL3 (kirre like nephrin family adhesion molecule 3)
- POU4F1 (POU class 4 homeobox 1)
- CNTN4 (contactin 4)
- CORIN (corin, serine peptidase)
- ACHE (acetylcholinesterase (Yt blood group))
- NRXN2 (neurexin 2)
- SLC8A2 (solute carrier family 8 member A2)
- SYN3 (synapsin III)
- CX3CL1 (C-X3-C motif chemokine ligand 1)

Gene list: synapse organization
A process that is carried out at the cellular level which results in the assembly, arrangement of constituent parts, or disassembly of a synapse, the junction between a neuron and a target (neuron, muscle, or secretory cell). (Gene Ontology, GO_0050808)
Link: http://amigo.geneontology.org/amigo/term/GO:0050808
